Organism: Mus musculus
Source: miEAA, TransmiR Transcription factors precursor

microRNAs (145):
- mmu-mir-505
- mmu-mir-1291
- mmu-mir-7089
- mmu-mir-3073a
- mmu-mir-16-2
- mmu-mir-12188
- mmu-mir-1960
- mmu-mir-704
- mmu-mir-7068
- mmu-mir-9769
- mmu-mir-30c-1
- mmu-mir-301a
- mmu-mir-8094
- mmu-mir-706
- mmu-mir-486a
- mmu-mir-6967-2
- mmu-mir-6975
- mmu-mir-5133
- mmu-mir-6371
- mmu-mir-6921
- mmu-mir-7075
- mmu-mir-7650
- mmu-mir-7081
- mmu-mir-5622
- mmu-mir-5621
- mmu-mir-3083b
- mmu-mir-7053
- mmu-mir-1983
- mmu-mir-6345
- mmu-mir-6359
- mmu-mir-688
- mmu-mir-7a-1
- mmu-mir-12181
- mmu-mir-3535
- mmu-mir-9-3
- mmu-mir-6905
- mmu-mir-7672
- mmu-mir-6984
- mmu-mir-3572
- mmu-mir-12185
- mmu-mir-449b
- mmu-mir-30e
- mmu-mir-3971
- mmu-mir-7082
- mmu-mir-92a-1
- mmu-mir-16-1
- mmu-mir-6903
- mmu-mir-194-2
- mmu-mir-7061
- mmu-mir-128-1
- mmu-mir-7648
- mmu-mir-15b
- mmu-mir-5122
- mmu-mir-6987
- mmu-mir-6967-1
- mmu-mir-19a
- mmu-mir-872
- mmu-mir-6979
- mmu-mir-15a
- mmu-mir-6930
- mmu-mir-6960
- mmu-mir-760
- mmu-mir-6916
- mmu-mir-3099
- mmu-mir-7064
- mmu-mir-693
- mmu-mir-25
- mmu-mir-5134
- mmu-mir-30d
- mmu-mir-5124a
- mmu-mir-3473d
- mmu-mir-6994
- mmu-mir-7033
- mmu-mir-8103
- mmu-mir-18a
- mmu-mir-6993
- mmu-mir-7675
- mmu-mir-687
- mmu-mir-1970b
- mmu-mir-151
- mmu-mir-6904
- mmu-mir-3077
- mmu-mir-7674
- mmu-mir-146b
- mmu-mir-1951
- mmu-mir-6965
- mmu-mir-491
- mmu-mir-3062
- mmu-mir-101c
- mmu-mir-1306
- mmu-mir-7030
- mmu-mir-6996
- mmu-mir-5101
- mmu-mir-7073
- mmu-mir-449a
- mmu-mir-7679
- mmu-mir-1950
- mmu-mir-709
- mmu-mir-664
- mmu-mir-719
- mmu-mir-695
- mmu-mir-449c
- mmu-mir-6922
- mmu-mir-7049
- mmu-mir-17
- mmu-mir-3084-1
- mmu-mir-3112
- mmu-mir-7119
- mmu-mir-1933
- mmu-mir-7017
- mmu-mir-8105
- mmu-mir-6971
- mmu-mir-5616
- mmu-mir-192
- mmu-mir-7003
- mmu-mir-1191b
- mmu-mir-20a
- mmu-mir-6951
- mmu-mir-12197
- mmu-mir-7661
- mmu-mir-6970
- mmu-mir-93
- mmu-mir-713
- mmu-mir-6236
- mmu-mir-697
- mmu-mir-5135
- mmu-mir-106b
- mmu-mir-7115
- mmu-mir-7008
- mmu-mir-103-1
- mmu-mir-3084-2
- mmu-mir-7054
- mmu-mir-3098
- mmu-mir-5627
- mmu-mir-7019
- mmu-mir-6902
- mmu-mir-1934
- mmu-mir-19b-1
- mmu-mir-5620
- mmu-mir-339
- mmu-mir-5116
- mmu-mir-7084
- mmu-mir-3620
- mmu-mir-3618
- mmu-mir-5103

microRNA set: E2f4
